L-valine:2-oxoglutarate transaminase activity
Caenorhabditis elegans, Gene Ontology annotations

Catalysis of the reaction: L-valine + 2-oxoglutarate = 3-methyl-2-oxobutanoate + L-glutamate.

Identifier: GO:0052655
Synonyms: L-valine aminotransferase activity; L-valine-2-oxoglutarate transaminase activity
Parent terms: is a branched-chain-amino-acid:2-oxoglutarate transaminase activity
Aspect: molecular function
Evidence codes: IBA biological aspect of ancestor; IEA electronic annotation

Genes annotated directly (2):
- bcat-1 (Branched-chain-amino-acid aminotransferase, cytosolic): enables, IBA; IEA
- Y44A6D.5 (Branched-chain-amino-acid aminotransferase): enables, IBA; IEA
